Organism: Homo sapiens
Source: Enrichr library BioPlex 2017
Set type: proteins that physically interact with the named protein or belong to its complex
Resource: http://bioplex.hms.harvard.edu/

Genes (10):
ACTBL2, ARHGEF12, CUEDC1, FBXO30, FBXO34, GSN, POTEI, PPP1R9A, REPS1, TMOD2

Gene list: MYO6
